Norovirus Hu/GII-4/CGMH28/2010/TW full_polyprotein 1..1699
Homo sapiens, Enrichr library Virus-Host PPI P-HIPSTer 2020

Set type: human proteins that interact, or are predicted to interact, with a virus or viral protein
Resource: http://phipster.org/

Genes (54):
- ABL1 (ABL proto-oncogene 1, non-receptor tyrosine kinase)
- APP (amyloid beta precursor protein)
- ATM (ATM serine/threonine kinase)
- BAG3 (BAG cochaperone 3)
- BRCA1 (BRCA1 DNA repair associated)
- CALR (calreticulin)
- CBX5 (chromobox 5)
- CD8A (CD8 subunit alpha)
- CDK2 (cyclin dependent kinase 2)
- CSNK2A1 (casein kinase 2 alpha 1)
- CTNNB1 (catenin beta 1)
- CUL1 (cullin 1)
- CUL3 (cullin 3)
- DIAPH1 (diaphanous related formin 1)
- ELAVL1 (ELAV like RNA binding protein 1)
- EP300 (EP300 lysine acetyltransferase)
- ESR1 (estrogen receptor 1)
- EVL (Enah/Vasp-like)
- EZR (ezrin)
- FASLG (Fas ligand)
- FN1 (fibronectin 1)
- GRB2 (growth factor receptor bound protein 2)
- GSK3B (glycogen synthase kinase 3 beta)
- HSP90AA1 (heat shock protein 90 alpha family class A member 1)
- HSP90AB1 (heat shock protein 90 alpha family class B member 1)
- LILRB1 (leukocyte immunoglobulin like receptor B1)
- MSN (moesin)
- NPM1 (nucleophosmin 1)
- PKM (pyruvate kinase M1/2)
- PLEC (plectin)
- SERPINF2 (serpin family F member 2)
- SFN (stratifin)
- SOS2 (SOS Ras/Rho guanine nucleotide exchange factor 2)
- SQSTM1 (sequestosome 1)
- SRC (SRC proto-oncogene, non-receptor tyrosine kinase)
- SRPK2 (SRSF protein kinase 2)
- STAT1 (signal transducer and activator of transcription 1)
- STAT3 (signal transducer and activator of transcription 3)
- SUMO2 (small ubiquitin like modifier 2)
- TAP2 (transporter 2, ATP binding cassette subfamily B member)
- TERF1 (telomeric repeat binding factor 1)
- TERF2 (telomeric repeat binding factor 2)
- TP53 (tumor protein p53)
- TRAF2 (TNF receptor associated factor 2)
- TRIB3 (tribbles pseudokinase 3)
- VARS1 (valyl-tRNA synthetase 1)
- VCAM1 (vascular cell adhesion molecule 1)
- VCP (valosin containing protein)
- YWHAB (tyrosine 3-monooxygenase/tryptophan 5-monooxygenase activation protein beta)
- YWHAE (tyrosine 3-monooxygenase/tryptophan 5-monooxygenase activation protein epsilon)
- YWHAG (tyrosine 3-monooxygenase/tryptophan 5-monooxygenase activation protein gamma)
- YWHAH (tyrosine 3-monooxygenase/tryptophan 5-monooxygenase activation protein eta)
- YWHAQ (tyrosine 3-monooxygenase/tryptophan 5-monooxygenase activation protein theta)
- YWHAZ (tyrosine 3-monooxygenase/tryptophan 5-monooxygenase activation protein zeta)
